Organism: Homo sapiens
Source: Harmonizome dataset GeneRIF Biological Term Annotations
Set type: biological term
Association: gene-biological term associations from literature-supported statements describing functions of genes
Measurement: association by literature curation

Genes (30):
- AFP (alpha fetoprotein)
- ALOX5 (arachidonate 5-lipoxygenase)
- ALPP (alkaline phosphatase, placental)
- CCDC47 (coiled-coil domain containing 47)
- CDX2 (caudal type homeobox 2)
- CHM (CHM Rab escort protein)
- CUBN (cubilin)
- DNMT3B (DNA methyltransferase 3 beta)
- ENPP2 (ectonucleotide pyrophosphatase/phosphodiesterase 2)
- EPCAM (epithelial cell adhesion molecule)
- FGF1 (fibroblast growth factor 1)
- GATA1 (GATA binding protein 1)
- GATA6 (GATA binding protein 6)
- GDF3 (growth differentiation factor 3)
- GPC3 (glypican 3)
- GULP1 (GULP PTB domain containing engulfment adaptor 1)
- HLA-G (major histocompatibility complex, class I, G)
- KIT (KIT proto-oncogene, receptor tyrosine kinase)
- KRT7 (keratin 7)
- LIN28A (lin-28 RNA binding posttranscriptional regulator A)
- LRP2 (LDL receptor related protein 2)
- MOK (MOK protein kinase)
- MUC1 (mucin 1, cell surface associated)
- NKX2-5 (NK2 homeobox 5)
- NR5A1 (nuclear receptor subfamily 5 group A member 1)
- POU5F1 (POU class 5 homeobox 1)
- RUNX3 (RUNX family transcription factor 3)
- SALL4 (spalt like transcription factor 4)
- SLC2A3 (solute carrier family 2 member 3)
- TP63 (tumor protein p63)

Gene set: yolk
The cytoplasmic part that serves as a nutrient reserve or energy source for the developing embryo. (Gene Ontology, GO_0060417)
